Relations of Homo sapiens ESR1 in curated interaction databases, through Pathway Commons (part 1 of 4)

ESR1 interacts with AAK1 (IntAct/BioGRID) [PMID 31527615]; AAMP (BIND) [PMID 15345050]; AATF (IntAct/BioGRID) [PMID 31527615]; ABCB6 (IntAct/BioGRID) [PMID 31527615]; ABCC5 (IntAct) [PMID 21182203]; ABCD3 (IntAct/BioGRID) [PMID 31527615]; ABCF1 (IntAct/BioGRID) [PMID 31527615]; ABCF2 (IntAct/BioGRID) [PMID 31527615]; ABI1 (IntAct/BioGRID) [PMID 31527615]; ABI2 (IntAct/BioGRID) [PMID 31527615]; ABLIM1 (IntAct/BioGRID) [PMID 31527615]; ACAA1 (BioGRID) [PMID 23403292]; ACAD11 (IntAct/BioGRID) [PMID 31527615]; ACAD9 (IntAct/BioGRID) [PMID 31527615]; ACBD5 (IntAct/BioGRID) [PMID 31527615]; ACD (BIND) [PMID 15345050]; ACKR3 (IntAct/BioGRID) [PMID 31527615]; ACOT8 (IntAct/BioGRID) [PMID 31527615]; ACR (BIND) [PMID 16009131]; ACTB (IntAct/BioGRID) [PMID 20308691, 20348541, 21182203, 21182205, 31527615]; ACTBL2 (IntAct/BioGRID) [PMID 31527615]; ACTC1 (IntAct/BioGRID) [PMID 20308691, 21182205]; ACTN1 (IntAct/BioGRID) [PMID 21182205, 23403292, 31527615]; ACTN4 (IntAct/BioGRID) [PMID 21078666, 25604459]; ACTR1A (IntAct/BioGRID) [PMID 31527615].
ESR1 interacts with ACTR2 (IntAct/BioGRID) [PMID 20308691, 21182205, 33731348]; ACTR3 (IntAct/BioGRID) [PMID 20308691, 21182205, 33731348]; ACTR5 (IntAct/BioGRID) [PMID 31527615]; ADGRG1 (IntAct/BioGRID) [PMID 31527615]; ADNP (BioGRID) [PMID 23403292]; AFAP1 (IntAct/BioGRID) [PMID 31527615]; AFDN (IntAct/BioGRID) [PMID 31527615]; AFF4 (IntAct/BioGRID) [PMID 31527615]; AFG2A (IntAct/BioGRID) [PMID 31527615]; AFG3L2 (IntAct/BioGRID) [PMID 31527615]; AFTPH (IntAct/BioGRID) [PMID 31527615]; AGAP1 (IntAct/BioGRID) [PMID 31527615]; AGAP3 (IntAct/BioGRID) [PMID 31527615]; AGFG1 (BioGRID) [PMID 26487511]; AGPAT2 (IntAct/BioGRID) [PMID 31527615]; AGRN (IntAct/BioGRID) [PMID 31527615]; AHCTF1 (IntAct/BioGRID) [PMID 31527615]; AHDC1 (IntAct/BioGRID) [PMID 31527615]; AHNAK (IntAct/BioGRID) [PMID 21182205]; AHR (BioGRID/HPRD) [PMID 9611253, 10620335, 12612060, 15837795, 17392787, 19460354 and 1 more]; AHRR (BioGRID) [PMID 18565642]; AIF1L (IntAct/BioGRID) [PMID 31527615]; AIFM1 (IntAct/BioGRID) [PMID 21182205, 33731348]; AKAP1 (IntAct/BioGRID) [PMID 31527615]; AKAP13 (IntAct/BioGRID/HPRD) [PMID 9627117].
ESR1 interacts with AKAP17A (IntAct/BioGRID) [PMID 31527615]; AKAP8 (IntAct/BioGRID) [PMID 21182205, 31527615, 33731348]; AKAP8L (IntAct/BioGRID) [PMID 31527615]; AKT1 (BioGRID/HPRD) [PMID 11139588]; AKT2 (BioGRID/HPRD) [PMID 11507039]; ALB (BioGRID) [PMID 33731348]; ALDH18A1 (IntAct/BioGRID) [PMID 31527615]; ALDH3A2 (IntAct/BioGRID) [PMID 31527615]; ALKBH5 (IntAct/BioGRID) [PMID 31527615]; ALKBH7 (IntAct/BioGRID) [PMID 21182205]; ALYREF (BioGRID) [PMID 20348541, 23403292, 26487511, 33731348]; ANAPC1 (IntAct/BioGRID) [PMID 31527615]; ANAPC5 (IntAct/BioGRID) [PMID 31527615]; ANAPC7 (IntAct/BioGRID) [PMID 31527615]; ANGPTL4 (IntAct/BioGRID) [PMID 25640309]; ANKHD1 (IntAct/BioGRID) [PMID 31527615]; ANKRD11 (IntAct/BioGRID) [PMID 31527615]; ANKRD17 (IntAct/BioGRID) [PMID 31527615]; ANKZF1 (IntAct/BioGRID) [PMID 31527615]; ANLN (IntAct/BioGRID) [PMID 31527615]; ANP32A (BIND/BioGRID) [PMID 15308690]; ANP32B (BioGRID) [PMID 20348541]; ANP32E (BioGRID) [PMID 23403292]; ANXA2 (IntAct/BioGRID) [PMID 21182205, 33731348]; ANXA2P2 (IntAct) [PMID 21182205].
ESR1 interacts with AP1B1 (BIND) [PMID 16009131]; AP1G1 (IntAct/BioGRID) [PMID 31527615]; AP2A1 (IntAct/BioGRID) [PMID 33731348, 34591612]; AP2A2 (BioGRID) [PMID 26487511]; AP2B1 (IntAct/BioGRID) [PMID 33731348, 34591612]; AP2M1 (IntAct/BioGRID) [PMID 21182205]; AP2S1 (IntAct/BioGRID) [PMID 31527615, 34591612]; AP3B1 (IntAct/BioGRID) [PMID 31527615]; APC (IntAct/BioGRID) [PMID 31527615]; APEX1 (IntAct/BioGRID) [PMID 31527615]; API5 (IntAct/BioGRID) [PMID 31527615]; APLP2 (IntAct/BioGRID) [PMID 31527615]; APOA1 (BIND) [PMID 15808510]; APOD (IntAct/BioGRID) [PMID 21182205]; APOH (IntAct/BioGRID) [PMID 31527615]; APP (IntAct/BioGRID) [PMID 31527615]; APPL2 (IntAct/BioGRID) [PMID 31527615]; APTX (IntAct/BioGRID) [PMID 31527615]; AQR (IntAct/BioGRID) [PMID 31527615]; AR (HPRD) [PMID 11000528, 11032808, 12389206]; ARAF (IntAct/BioGRID) [PMID 31527615]; ARCN1 (BioGRID) [PMID 33731348]; ARF3 (BioGRID) [PMID 23403292]; ARFGAP2 (BioGRID) [PMID 21182205]; ARFGAP3 (IntAct/BioGRID) [PMID 31527615].
ESR1 interacts with ARG1 (IntAct/BioGRID) [PMID 21182203, 21182205]; ARGLU1 (IntAct/BioGRID) [PMID 31527615]; ARHGAP10 (IntAct/BioGRID) [PMID 31527615]; ARHGAP39 (IntAct/BioGRID) [PMID 31527615]; ARHGDIA (BioGRID) [PMID 21447808]; ARHGEF11 (IntAct/BioGRID) [PMID 31527615]; ARHGEF12 (IntAct/BioGRID) [PMID 31527615]; ARHGEF15 (BIND) [PMID 15604093]; ARHGEF2 (IntAct/BioGRID) [PMID 31527615]; ARHGEF9 (IntAct/BioGRID) [PMID 31527615]; ARID1A (BioGRID) [PMID 17363140]; ARID2 (IntAct/BioGRID) [PMID 31527615]; ARID5A (IntAct/BioGRID) [PMID 15941852]; ARMC8 (IntAct/BioGRID) [PMID 31527615]; ARMCX3 (BioGRID) [PMID 33731348]; ARNT (BioGRID/HPRD) [PMID 9611253, 15837795]; ARPC1B (IntAct/BioGRID) [PMID 34591612]; ARPC3 (IntAct/BioGRID) [PMID 31527615]; ARPC5 (IntAct/BioGRID) [PMID 31527615]; ARPC5L (IntAct/BioGRID) [PMID 31527615]; ARRB1 (IntAct/BioGRID) [PMID 31527615]; ARSB (IntAct/BioGRID) [PMID 21182205]; ASCC1 (IntAct/BioGRID) [PMID 25219498, 31527615]; ASCC2 (BIND/IntAct/BioGRID) [PMID 16009131, 31527615]; ASCC3 (IntAct/BioGRID) [PMID 31527615].
ESR1 interacts with ASCL4 (IntAct) [PMID 32814053]; ASF1A (IntAct/BioGRID) [PMID 21217774, 31527615]; ASH2L (IntAct/BioGRID/HPRD) [PMID 16603732, 21502505, 31527615]; ASIC2 (BIND) [PMID 15304487]; ASIC4 (BIND) [PMID 15345050]; ASPH (IntAct/BioGRID) [PMID 31527615, 33731348]; ASXL1 (IntAct) [PMID 16606617]; ASXL2 (BioGRID) [PMID 17697320]; ATAD2 (IntAct/DIP/BioGRID) [PMID 17998543, 25640309, 31527615]; ATAD3A (IntAct/BioGRID) [PMID 21182205, 33731348]; ATAD3C (IntAct) [PMID 21182203]; ATAD5 (IntAct/BioGRID) [PMID 31527615]; ATF1 (IntAct/BioGRID) [PMID 21182205, 21217774, 23403292, 31527615, 33731348]; ATM (BIND) [PMID 15808510]; ATP13A1 (IntAct/BioGRID) [PMID 31527615]; ATP1B1 (IntAct/BioGRID) [PMID 31527615]; ATP2A2 (IntAct/BioGRID) [PMID 31527615]; ATP5F1A (IntAct/BioGRID) [PMID 31527615]; ATP5F1B (IntAct/BioGRID) [PMID 21182205, 25604459, 31527615]; ATP5F1C (IntAct/BioGRID) [PMID 31527615]; ATP5F1D (IntAct/BioGRID) [PMID 31527615]; ATP5MF (IntAct/BioGRID) [PMID 31527615]; ATP5MK (IntAct/BioGRID) [PMID 31527615]; ATP5PD (IntAct/BioGRID) [PMID 31527615]; ATP5PO (BIND/IntAct/BioGRID) [PMID 15304487, 15345050, 16009131, 31527615].
ESR1 interacts with ATP6AP1 (IntAct/BioGRID) [PMID 31527615]; ATP6AP2 (IntAct/BioGRID) [PMID 31527615]; ATP6V0A2 (IntAct/BioGRID) [PMID 31527615]; ATP6V0D1 (IntAct/BioGRID) [PMID 31527615]; ATP6V1B2 (IntAct/BioGRID) [PMID 31527615]; ATP6V1C1 (IntAct/BioGRID) [PMID 31527615]; ATP9A (IntAct/BioGRID) [PMID 21182205, 31527615]; ATRX (IntAct/BioGRID) [PMID 31527615]; ATXN2 (IntAct/BioGRID) [PMID 31527615]; ATXN2L (BioGRID) [PMID 33731348]; ATXN7 (IntAct/BioGRID) [PMID 31527615]; ATXN7L3 (IntAct/BioGRID) [PMID 31527615]; AUP1 (IntAct/BioGRID) [PMID 31527615]; AURKA (IntAct/BioGRID) [PMID 21761334, 31527615]; AURKB (BIND) [PMID 15304487]; B3GAT3 (IntAct/BioGRID) [PMID 31527615]; B3GNT2 (HPRD) [PMID 17998543]; B4GALT7 (IntAct/BioGRID) [PMID 31527615]; BABAM1 (IntAct/BioGRID) [PMID 31527615]; BABAM2 (IntAct/BioGRID) [PMID 31527615]; BAG1 (BioGRID/HPRD) [PMID 8524784, 15538384, 18388150]; BAGE3 (BIND) [PMID 15304487, 15345050, 16009131]; BAIAP2 (IntAct/BioGRID) [PMID 31527615]; BANF1 (IntAct/BioGRID) [PMID 31527615]; BAP1 (IntAct/BioGRID) [PMID 25640309].
ESR1 interacts with BARD1 (BioGRID) [PMID 20060929, 25740706, 27977889]; BAZ1A (IntAct/BioGRID) [PMID 31527615]; BAZ1B (IntAct/BioGRID) [PMID 31527615]; BAZ2A (IntAct/BioGRID) [PMID 31527615]; BBX (IntAct/BioGRID) [PMID 31527615]; BCAR1 (BioGRID/HPRD) [PMID 15020686, 19331827]; BCAS2 (BIND/IntAct/BioGRID/HPRD) [PMID 15694360, 31527615]; BCAS3 (BioGRID) [PMID 17505058]; BCAS4 (BioGRID) [PMID 17505058]; BCKDK (IntAct/BioGRID) [PMID 31527615]; BCL2L11 (BIND) [PMID 15345050]; BCL3 (BioGRID) [PMID 16331275]; BCL7A (IntAct/BioGRID) [PMID 31527615]; BCL9L (IntAct/BioGRID) [PMID 31527615]; BCLAF1 (IntAct/BioGRID) [PMID 21182205, 33731348]; BCOR (IntAct/BioGRID) [PMID 26487511, 31527615]; BDH1 (IntAct/BioGRID) [PMID 31527615]; BDNF (HPRD) [PMID 11923430]; BID (BIND) [PMID 16009131]; BIK (BIND) [PMID 16009131]; BIRC2 (BIND) [PMID 15808510]; BIRC3 (BIND) [PMID 15808510]; BIRC5 (BIND) [PMID 15304487]; BLCAP (IntAct) [PMID 21217774]; BLM (IntAct/BioGRID) [PMID 31527615].
ESR1 interacts with BLOC1S1 (BIND/BioGRID) [PMID 12639951]; BLVRB (IntAct/BioGRID) [PMID 31527615]; BMP2K (IntAct/BioGRID) [PMID 31527615, 34591612]; BMS1 (IntAct/BioGRID) [PMID 31527615, 33731348]; BOP1 (IntAct/BioGRID) [PMID 31527615]; BRCA1 (BIND/IntAct/BioGRID/HPRD) [PMID 10334989, 11244506, 11493692, 11782371, 12400015, 15674350 and 11 more]; BRD2 (IntAct/BioGRID) [PMID 31527615]; BRD3 (IntAct/BioGRID) [PMID 31527615]; BRD7 (IntAct/BioGRID) [PMID 31527615]; BRD8 (IntAct/BioGRID) [PMID 31527615]; BRD9 (IntAct/BioGRID) [PMID 31527615]; BRI3BP (IntAct/BioGRID) [PMID 21182205, 33731348]; BRWD1 (BIND) [PMID 15304487, 15345050, 16009131]; BTF3 (IntAct/BioGRID) [PMID 18025262, 31527615]; BTF3L4 (IntAct/BioGRID) [PMID 31527615]; BUD13 (IntAct/BioGRID) [PMID 21182205, 31527615]; BYSL (IntAct/BioGRID) [PMID 31527615]; C11orf98 (IntAct/BioGRID) [PMID 31527615]; C12orf43 (IntAct/BioGRID) [PMID 31527615]; C12orf57 (IntAct/BioGRID) [PMID 31527615]; C17orf49 (IntAct/BioGRID) [PMID 31527615]; C18orf21 (IntAct/BioGRID) [PMID 31527615]; C19orf53 (IntAct/BioGRID) [PMID 31527615]; C1QBP (BioGRID) [PMID 33731348]; C1orf21 (IntAct/BioGRID) [PMID 31527615].
ESR1 interacts with C1orf35 (IntAct/BioGRID) [PMID 31527615]; C2CD2L (IntAct/BioGRID) [PMID 31527615]; C4A (IntAct) [PMID 26153859]; C6orf132 (IntAct/BioGRID) [PMID 31527615]; C7orf50 (BioGRID) [PMID 33731348]; C8orf33 (IntAct/BioGRID) [PMID 31527615]; CAAP1 (IntAct/BioGRID) [PMID 31527615]; CACUL1 (IntAct) [PMID 23178685]; CACYBP (BioGRID) [PMID 23403292]; CAD (IntAct/BioGRID) [PMID 25604459, 31527615, 33731348]; CALD1 (IntAct/BioGRID) [PMID 34591612]; CALM1 (BioGRID/HPRD) [PMID 11981030, 31527615, 33731348, 34591612]; CALM2 (IntAct/BioGRID/HPRD) [PMID 11981030, 31527615, 33731348, 34591612]; CALM3 (BioGRID/HPRD) [PMID 11981030, 31527615, 33731348, 34591612]; CAMSAP2 (IntAct/BioGRID) [PMID 31527615]; CAMSAP3 (IntAct/BioGRID) [PMID 31527615, 33731348]; CAND1 (IntAct/BioGRID) [PMID 31527615]; CAPNS1 (BioGRID) [PMID 33731348]; CAPRIN1 (IntAct/BioGRID) [PMID 21182205, 33731348]; CAPZB (IntAct/BioGRID) [PMID 21182205, 33731348]; CARM1 (BioGRID) [PMID 14966289, 28844863]; CASC3 (IntAct/BioGRID) [PMID 31527615]; CASK (IntAct/BioGRID) [PMID 31527615]; CASP14 (BioGRID) [PMID 33731348]; CASZ1 (IntAct/BioGRID) [PMID 31527615].
ESR1 interacts with CAT (BioGRID) [PMID 26487511]; CAV1 (BioGRID/HPRD) [PMID 11563984, 19595769, 22230296]; CBLL1 (IntAct/BioGRID) [PMID 20608937, 31527615]; CBR1 (IntAct/BioGRID) [PMID 23576398, 26487511]; CBX1 (IntAct/BioGRID) [PMID 31527615]; CBX3 (BioGRID) [PMID 33731348]; CBX4 (IntAct/BioGRID) [PMID 31527615]; CBX5 (BioGRID) [PMID 23403292]; CBX8 (IntAct/BioGRID) [PMID 31527615]; CCAR1 (IntAct/BioGRID) [PMID 31527615]; CCAR2 (BioGRID) [PMID 23403292, 33731348]; CCDC124 (IntAct/BioGRID) [PMID 31527615]; CCDC137 (IntAct/BioGRID) [PMID 31527615]; CCDC47 (IntAct/BioGRID) [PMID 31527615]; CCDC50 (IntAct/BioGRID) [PMID 31527615]; CCDC59 (IntAct/BioGRID) [PMID 31527615]; CCDC6 (IntAct) [PMID 25604459]; CCDC86 (IntAct/BioGRID) [PMID 31527615]; CCL2 (BIND) [PMID 15304487]; CCN2 (IntAct) [PMID 21629692]; CCNC (IntAct/BioGRID) [PMID 11867769, 31527615]; CCND1 (BIND/BioGRID/HPRD) [PMID 9039267, 15808510, 16061635]; CCNE1 (HPRD) [PMID 17911387]; CCNH (IntAct/BioGRID/HPRD) [PMID 12527756, 31527615]; CCNK (IntAct/BioGRID) [PMID 31527615].
ESR1 interacts with CCNL1 (IntAct/BioGRID) [PMID 31527615]; CCNT1 (BIND/IntAct/BioGRID/HPRD) [PMID 15940264, 31527615]; CCT2 (BioGRID) [PMID 20348541, 26487511]; CCT3 (IntAct) [PMID 25604459]; CCT4 (IntAct/BioGRID) [PMID 31527615]; CCT5 (IntAct/BioGRID) [PMID 31527615, 33731348]; CCT6A (IntAct/BioGRID) [PMID 31527615, 33731348]; CCT7 (IntAct/BioGRID) [PMID 25604459, 31527615, 33731348]; CCT8 (IntAct/BioGRID) [PMID 31527615]; CD2AP (IntAct/BioGRID) [PMID 31527615]; CD55 (IntAct/BioGRID) [PMID 31527615]; CD58 (IntAct/BioGRID) [PMID 31527615]; CD59 (IntAct/BioGRID) [PMID 31527615]; CD82 (BIND) [PMID 15808510]; CDC16 (IntAct/BioGRID) [PMID 31527615]; CDC25B (BioGRID/HPRD) [PMID 11689696]; CDC27 (BIND/IntAct/BioGRID) [PMID 15304487, 31527615]; CDC37 (BioGRID) [PMID 23403292]; CDC42 (IntAct/BioGRID) [PMID 31527615]; CDC42BPA (IntAct/BioGRID) [PMID 31527615]; CDC42BPB (IntAct/BioGRID) [PMID 31527615]; CDC42EP5 (IntAct/BioGRID) [PMID 31527615]; CDC5L (BioGRID) [PMID 33731348]; CDC6 (BIND) [PMID 15304487]; CDH1 (BIND) [PMID 15345050].
ESR1 interacts with CDH13 (BIND) [PMID 15345050]; CDK1 (BioGRID) [PMID 23403292]; CDK11A (IntAct/BioGRID) [PMID 31527615]; CDK11B (BioGRID) [PMID 19122208]; CDK12 (IntAct/BioGRID) [PMID 31527615]; CDK13 (IntAct/BioGRID) [PMID 31527615]; CDK2 (BioGRID/HPRD) [PMID 17911387, 23770852]; CDK2AP1 (IntAct/BioGRID) [PMID 31527615]; CDK5RAP3 (IntAct/BioGRID) [PMID 31527615]; CDK7 (IntAct/BioGRID/HPRD) [PMID 10949034, 15461668, 31527615]; CDK8 (BioGRID) [PMID 11867769]; CDKN1A (BioGRID/HPRD) [PMID 12897156, 15743834, 17911387]; CDKN2AIP (IntAct/BioGRID) [PMID 31527615]; CDYL (IntAct/BioGRID) [PMID 31527615]; CDYL2 (IntAct/BioGRID) [PMID 31527615]; CEACAM5 (IntAct/BioGRID) [PMID 31527615]; CEBPA (BioGRID) [PMID 9817600]; CEBPB (IntAct/BioGRID/HPRD) [PMID 7651415, 9817600, 16651265, 19652226, 31527615]; CEBPZ (IntAct/BioGRID) [PMID 31527615]; CELSR1 (BIND/IntAct/BioGRID) [PMID 16009131, 31527615]; CENPN (BIND) [PMID 15345050]; CENPS (BioGRID) [PMID 26487511]; CENPT (BIND) [PMID 15604093]; CENPV (BioGRID) [PMID 14966289]; CEP131 (IntAct/BioGRID) [PMID 31527615].
ESR1 interacts with CEP164 (IntAct/BioGRID) [PMID 31527615]; CEP170B (IntAct/BioGRID) [PMID 31527615]; CEP290 (BioGRID) [PMID 23576398]; CEP55 (IntAct/BioGRID) [PMID 31527615]; CEP83 (IntAct/BioGRID) [PMID 31527615]; CEPT1 (IntAct/BioGRID) [PMID 31527615]; CERS2 (IntAct/BioGRID) [PMID 31527615]; CETN2 (IntAct/BioGRID) [PMID 31527615]; CFAP20 (IntAct/BioGRID) [PMID 31527615]; CFAP298 (BIND) [PMID 15304487, 15345050, 16009131]; CFAP47 (IntAct) [PMID 25604459]; CFL1 (IntAct/BioGRID) [PMID 25640309]; CGGBP1 (IntAct/BioGRID) [PMID 31527615]; CGREF1 (IntAct/BioGRID) [PMID 31527615]; CHAF1A (IntAct/BioGRID) [PMID 31527615]; CHD1 (IntAct/BioGRID) [PMID 31527615]; CHD2 (IntAct/BioGRID) [PMID 31527615]; CHD4 (IntAct/BioGRID) [PMID 21182205, 23403292]; CHD6 (IntAct/BioGRID) [PMID 26487511, 31527615]; CHD7 (IntAct/BioGRID) [PMID 31527615]; CHD8 (IntAct/BioGRID) [PMID 31527615]; CHD9 (IntAct/BioGRID/HPRD) [PMID 16554032]; CHERP (BioGRID) [PMID 33731348]; CHMP4B (IntAct/BioGRID) [PMID 31527615]; CHP1 (IntAct/BioGRID) [PMID 31527615].
ESR1 interacts with CHTF8 (BioGRID) [PMID 31527615]; CHTOP (IntAct/BioGRID) [PMID 31527615]; CHUK (BIND/BioGRID/HPRD) [PMID 15808510]; CIC (IntAct/BioGRID) [PMID 31527615]; CIRBP (IntAct/BioGRID) [PMID 20348541, 31527615]; CIT (IntAct/BioGRID) [PMID 31527615]; CITED1 (IntAct/BioGRID/HPRD) [PMID 11581164]; CIZ1 (IntAct/BioGRID) [PMID 31527615]; CKAP2 (IntAct/BioGRID) [PMID 31527615]; CKAP4 (BioGRID) [PMID 33731348]; CKAP5 (IntAct/BioGRID) [PMID 31527615]; CKMT1A (IntAct/BioGRID) [PMID 31527615]; CKMT1B (IntAct/BioGRID) [PMID 31527615]; CLASP1 (IntAct/BioGRID) [PMID 31527615]; CLASP2 (IntAct/BioGRID) [PMID 31527615]; CLDN3 (IntAct/BioGRID) [PMID 31527615]; CLIC1 (IntAct/BioGRID) [PMID 31527615]; CLIC3 (BioGRID) [PMID 23403292]; CLINT1 (IntAct/BioGRID) [PMID 34591612]; CLK3 (IntAct/BioGRID) [PMID 31527615]; CLK4 (IntAct/BioGRID) [PMID 31527615]; CLNS1A (BioGRID) [PMID 33731348]; CLP1 (IntAct/BioGRID) [PMID 31527615]; CLPB (IntAct/BioGRID) [PMID 31527615]; CLPP (BioGRID) [PMID 23403292].
ESR1 interacts with CLPTM1L (IntAct/BioGRID) [PMID 31527615]; CLPX (HPRD) [PMID 15342491]; CLTC (IntAct/BioGRID) [PMID 21182205, 33731348, 34591612]; CLTCL1 (IntAct/BioGRID) [PMID 21182205]; CLU (BIND) [PMID 15808510]; CMAS (IntAct/BioGRID) [PMID 31527615]; CMSS1 (IntAct/BioGRID) [PMID 31527615]; CNBP (IntAct/BioGRID) [PMID 31527615, 33731348]; CNDP1 (IntAct/BioGRID) [PMID 28514442, 33961781]; CNEP1R1 (IntAct/BioGRID) [PMID 31527615]; CNGB3 (BIND) [PMID 15808510]; CNOT10 (IntAct/BioGRID) [PMID 31527615]; CNOT11 (IntAct/BioGRID) [PMID 31527615]; CNOT2 (IntAct/BioGRID) [PMID 31527615]; CNOT3 (IntAct/BioGRID) [PMID 31527615]; CNOT6 (IntAct/BioGRID) [PMID 31527615]; CNOT6L (IntAct/BioGRID) [PMID 31527615]; CNOT7 (IntAct/BioGRID) [PMID 31527615]; CNOT8 (IntAct/BioGRID) [PMID 31527615]; CNOT9 (IntAct/BioGRID) [PMID 31527615]; CNP (IntAct/BioGRID) [PMID 31527615]; CNTN2 (BioGRID) [PMID 27420286]; COL18A1 (IntAct/BioGRID) [PMID 31527615]; COMTD1 (IntAct/BioGRID) [PMID 31527615]; COPG1 (BioGRID) [PMID 23403292].
ESR1 interacts with COPG2 (IntAct/BioGRID) [PMID 25604459, 31527615]; COPS5 (BioGRID/HPRD) [PMID 15899841]; COPZ1 (IntAct/BioGRID) [PMID 31527615]; COPZ2 (BIND) [PMID 15304487]; CORO1C (IntAct/BioGRID) [PMID 26487511, 31527615, 33731348]; COX16 (IntAct/BioGRID) [PMID 31527615]; COX4I1 (IntAct/BioGRID) [PMID 31527615]; COX5A (IntAct/BioGRID) [PMID 31527615]; COX5B (BIND/IntAct/BioGRID) [PMID 15345050, 31527615]; COX6A1 (IntAct/BioGRID) [PMID 31527615]; COX6B1 (IntAct/BioGRID) [PMID 31527615]; COX7A2 (IntAct/BioGRID) [PMID 31527615]; CPSF2 (IntAct/BioGRID) [PMID 31527615]; CPSF4 (IntAct/BioGRID) [PMID 31527615]; CPSF6 (IntAct/BioGRID) [PMID 31527615]; CPSF7 (BioGRID) [PMID 23403292]; CRACD (IntAct/BioGRID) [PMID 31527615]; CRACDL (IntAct/BioGRID) [PMID 31527615]; CREB1 (BIND) [PMID 15345050]; CREB3L4 (IntAct/BioGRID) [PMID 31527615]; CREBBP (BioGRID/HPRD) [PMID 8616895, 9192902, 11113179, 11782371, 14766010, 16417649 and 4 more]; CRNKL1 (IntAct/BioGRID) [PMID 31527615]; CROCC (IntAct/BioGRID) [PMID 31527615]; CRTC1 (IntAct/BioGRID) [PMID 31527615]; CRYBG1 (IntAct/BioGRID) [PMID 31527615].
ESR1 interacts with CRYZL1 (BIND) [PMID 15304487, 15345050, 16009131]; CSDE1 (IntAct/BioGRID) [PMID 31527615]; CSE1L (BioGRID) [PMID 23403292]; CSK (IntAct) [PMID 11032808, 17921256]; CSNK1A1 (IntAct/BioGRID) [PMID 31527615]; CSNK1E (BIND) [PMID 16009131]; CSNK1G2 (IntAct/BioGRID) [PMID 31527615]; CSNK2A1 (IntAct/BioGRID) [PMID 31527615]; CSNK2A2 (IntAct/BioGRID) [PMID 31527615]; CSNK2B (HPRD) [PMID 7838153]; CSRP1 (IntAct/BioGRID) [PMID 25640309]; CSTF1 (IntAct/BioGRID) [PMID 31527615]; CSTF2T (IntAct/BioGRID) [PMID 31527615]; CSTF3 (BIND/IntAct/BioGRID) [PMID 15808510, 31527615]; CT45A10 (BioGRID) [PMID 33731348]; CT45A5 (BioGRID) [PMID 33731348]; CTBP1 (IntAct/BioGRID) [PMID 23403292, 31527615]; CTBP2 (IntAct/BioGRID) [PMID 23403292, 31527615]; CTCF (IntAct/BioGRID) [PMID 31527615]; CTF1 (BIND) [PMID 15345050]; CTNNA2 (IntAct/BioGRID) [PMID 31527615]; CTNNB1 (BIND/IntAct/BioGRID/HPRD) [PMID 15304487]; CTNNBL1 (IntAct/BioGRID) [PMID 31527615]; CTNND2 (IntAct/BioGRID) [PMID 31527615]; CTR9 (IntAct/BioGRID) [PMID 31527615].
ESR1 interacts with CTSA (IntAct/BioGRID) [PMID 34591612]; CTSD (BIND) [PMID 15808510]; CTTN (BioGRID) [PMID 33731348]; CTTNBP2NL (IntAct/BioGRID) [PMID 31527615]; CUEDC1 (IntAct/BioGRID) [PMID 31527615]; CUEDC2 (IntAct/BioGRID/HPRD) [PMID 17347654, 21572428]; CUL1 (BioGRID) [PMID 23770852]; CUL3 (BioGRID) [PMID 18414007]; CUL4B (BioGRID/HPRD) [PMID 17392787]; CWC27 (IntAct/BioGRID) [PMID 31527615]; CXCL1 (IntAct/BioGRID) [PMID 25640309]; CXXC4 (IntAct/BioGRID) [PMID 31527615]; CXXC5 (IntAct/BioGRID) [PMID 31527615]; CYB5R3 (BIND) [PMID 16009131]; CYBA (IntAct/BioGRID) [PMID 31527615]; CYC1 (IntAct/BioGRID) [PMID 31527615]; CYFIP1 (IntAct/BioGRID) [PMID 31527615]; CYFIP2 (IntAct/BioGRID) [PMID 31527615]; CYP1B1 (IntAct/BioGRID) [PMID 31527615]; CYTH1 (IntAct/BioGRID) [PMID 31527615]; DAAM1 (IntAct/BioGRID) [PMID 31527615]; DAB2 (IntAct/BioGRID) [PMID 34591612]; DAP3 (IntAct/BioGRID) [PMID 10903152, 21182203]; DARS1 (IntAct/BioGRID) [PMID 20348541, 25604459]; DAXX (IntAct/BioGRID) [PMID 31527615].
ESR1 interacts with DBN1 (IntAct/BioGRID) [PMID 20348541, 21182205]; DBNL (IntAct/BioGRID) [PMID 31527615]; DCAF1 (IntAct/BioGRID) [PMID 28068668]; DCAF13 (IntAct/BioGRID) [PMID 28068668]; DCAF7 (IntAct/BioGRID) [PMID 31527615]; DCLK1 (IntAct/BioGRID) [PMID 31527615]; DCTN2 (IntAct) [PMID 25604459]; DCTN5 (IntAct/BioGRID) [PMID 31527615]; DDB1 (BioGRID) [PMID 17392787, 33731348]; DDB2 (BIND) [PMID 15808510]; DDRGK1 (IntAct/BioGRID) [PMID 31527615]; DDX1 (BioGRID) [PMID 20348541]; DDX10 (IntAct/BioGRID) [PMID 31527615]; DDX17 (BIND/IntAct/BioGRID) [PMID 12738788, 19995069, 20348541, 20663877, 21182205, 25604459]; DDX18 (BIND/IntAct/BioGRID) [PMID 15345050, 21182205]; DDX20 (IntAct/BioGRID) [PMID 31527615]; DDX21 (IntAct/BioGRID) [PMID 21182205]; DDX27 (IntAct/BioGRID) [PMID 21182205, 31527615]; DDX28 (IntAct/BioGRID) [PMID 31527615]; DDX31 (IntAct/BioGRID) [PMID 31527615]; DDX3X (IntAct/BioGRID) [PMID 20308691, 20348541, 21182205]; DDX3Y (IntAct/BioGRID) [PMID 21182205]; DDX46 (IntAct/BioGRID) [PMID 31527615]; DDX49 (IntAct/BioGRID) [PMID 31527615]; DDX5 (BIND/IntAct/BioGRID/HPRD) [PMID 12738788, 19995069, 20308691, 20663877, 21182205, 25604459].
ESR1 interacts with DDX50 (IntAct/BioGRID) [PMID 21182205, 31527615]; DDX51 (IntAct/BioGRID) [PMID 31527615]; DDX52 (IntAct/BioGRID) [PMID 31527615]; DDX54 (IntAct/BioGRID/HPRD) [PMID 12466272, 21182205]; DDX55 (IntAct/BioGRID) [PMID 31527615]; DDX56 (IntAct/BioGRID) [PMID 31527615]; DDX6 (IntAct/BioGRID) [PMID 31527615]; DECR1 (IntAct/BioGRID) [PMID 21182205]; DECR2 (BIND/IntAct/BioGRID) [PMID 15345050, 31527615]; DEK (IntAct/BioGRID) [PMID 21182205]; DENND1A (IntAct/BioGRID) [PMID 31527615]; DENND2D (IntAct/BioGRID) [PMID 31527615]; DEPDC5 (BIND) [PMID 16009131]; DERPC (IntAct) [PMID 31527615]; DGAT1 (IntAct/BioGRID) [PMID 31527615]; DGCR8 (IntAct/BioGRID) [PMID 31527615]; DGKZ (IntAct/BioGRID) [PMID 31527615]; DHCR24 (IntAct/BioGRID) [PMID 31527615]; DHRS2 (IntAct/BioGRID) [PMID 31527615]; DHRS4 (BioGRID) [PMID 23403292]; DHX15 (IntAct/BioGRID) [PMID 21182205, 33731348]; DHX29 (IntAct/BioGRID) [PMID 31527615]; DHX30 (IntAct/BioGRID) [PMID 21182205, 31527615, 33731348]; DHX33 (IntAct/BioGRID) [PMID 31527615]; DHX36 (BioGRID) [PMID 33731348].
ESR1 interacts with DHX38 (IntAct/BioGRID) [PMID 31527615]; DHX40 (IntAct/BioGRID) [PMID 31527615]; DHX57 (IntAct/BioGRID) [PMID 31527615, 33731348]; DHX8 (BIND/IntAct/BioGRID) [PMID 15304487, 31527615]; DHX9 (IntAct/BioGRID) [PMID 20348541, 21182205, 33731348]; DICER1 (IntAct/BioGRID) [PMID 31527615]; DIDO1 (IntAct/BioGRID) [PMID 31527615]; DIMT1 (IntAct/BioGRID) [PMID 31527615, 33731348]; DKC1 (IntAct/BioGRID) [PMID 21182205]; DLG1 (IntAct/BioGRID) [PMID 31527615]; DLG2 (BIND) [PMID 15808510]; DLG3 (IntAct/BioGRID) [PMID 31527615]; DLG5 (IntAct/BioGRID) [PMID 31527615]; DMAP1 (IntAct/BioGRID) [PMID 31527615]; DMC1 (BIND) [PMID 16009131]; DNAAF4 (BioGRID) [PMID 19423554]; DNAH2 (IntAct/BioGRID) [PMID 21182205]; DNAJA1 (IntAct) [PMID 25604459]; DNAJA2 (BioGRID) [PMID 27483141, 33731348]; DNAJA3 (BioGRID) [PMID 27483141, 33731348]; DNAJB1 (IntAct/BioGRID) [PMID 27483141, 31527615]; DNAJB11 (IntAct/BioGRID) [PMID 21182205, 23403292]; DNAJB12 (IntAct/BioGRID) [PMID 31527615]; DNAJB4 (BioGRID) [PMID 27483141]; DNAJB6 (BioGRID) [PMID 27483141].
ESR1 interacts with DNAJC1 (IntAct/BioGRID) [PMID 31527615]; DNAJC10 (BioGRID) [PMID 27483141]; DNAJC11 (IntAct/BioGRID) [PMID 31527615]; DNAJC13 (BioGRID) [PMID 33731348]; DNAJC16 (IntAct/BioGRID) [PMID 31527615]; DNAJC2 (IntAct/BioGRID) [PMID 31527615]; DNAJC21 (IntAct/BioGRID) [PMID 31527615, 33731348]; DNAJC28 (BIND) [PMID 15304487, 15345050, 16009131]; DNAJC7 (BioGRID) [PMID 27483141]; DNAJC8 (IntAct/BioGRID) [PMID 31527615]; DNAJC9 (IntAct/BioGRID) [PMID 27483141, 31527615, 33731348]; DNASE1L1 (IntAct/BioGRID) [PMID 31527615]; DNM1L (IntAct) [PMID 21217774]; DNMBP (IntAct/BioGRID) [PMID 31527615]; DNMT1 (BIND) [PMID 15870696]; DNMT3L (BioGRID) [PMID 24952347]; DNTTIP1 (IntAct/BioGRID) [PMID 31527615]; DNTTIP2 (BioGRID/HPRD) [PMID 15047147]; DPF2 (BioGRID) [PMID 23403292]; DPY30 (IntAct/BioGRID) [PMID 31527615]; DRG1 (IntAct/BioGRID) [PMID 31527615, 33731348]; DROSHA (IntAct/BioGRID) [PMID 31527615]; DSCAM (BIND) [PMID 15304487, 15345050, 16009131]; DSG1 (IntAct/BioGRID) [PMID 21182205, 33731348]; DSG2 (IntAct/BioGRID) [PMID 31527615].
ESR1 interacts with DSP (BioGRID) [PMID 33731348]; DST (IntAct/BioGRID) [PMID 31527615]; DSTN (BioGRID) [PMID 33731348]; DUSP11 (IntAct/BioGRID) [PMID 31527615]; DUT (BIND/BioGRID/HPRD) [PMID 15604093]; DYNC1H1 (IntAct) [PMID 25604459]; DYRK1A (IntAct/BioGRID) [PMID 31527615]; E2F1 (BioGRID) [PMID 22216287]; E2F6 (BioGRID) [PMID 26487511]; E4F1 (IntAct/BioGRID) [PMID 31527615]; EBAG9 (BIND) [PMID 15808510]; ECT2 (IntAct/BioGRID) [PMID 31527615]; ECT2L (IntAct/BioGRID) [PMID 31527615]; EDC3 (IntAct/BioGRID) [PMID 31527615]; EDC4 (IntAct/BioGRID) [PMID 31527615]; EDF1 (IntAct/BioGRID) [PMID 21217774, 31527615]; EDRF1 (IntAct/BioGRID) [PMID 31527615]; EEF1A1P5 (IntAct) [PMID 31527615]; EEF1B2 (IntAct/BioGRID) [PMID 31527615]; EEF1G (IntAct/BioGRID) [PMID 31527615]; EEF2 (BioGRID) [PMID 20348541]; EEFSEC (IntAct/BioGRID) [PMID 31527615]; EEIG1 (IntAct/BioGRID) [PMID 31527615]; EFHD1 (IntAct/BioGRID) [PMID 31527615, 34591612]; EFHD2 (IntAct/BioGRID) [PMID 31527615].
ESR1 interacts with EFR3A (IntAct/BioGRID) [PMID 31527615]; EFTUD2 (IntAct/BioGRID) [PMID 21182205]; EGFR (IntAct/BioGRID/HPRD) [PMID 11887937, 17284441, 20935677, 28065597]; EHD1 (BIND) [PMID 15808510]; EHD3 (BIND) [PMID 15345050]; EHMT1 (IntAct/BioGRID) [PMID 31527615]; EHMT2 (IntAct/BioGRID) [PMID 21984853, 31527615]; EIF1AX (IntAct/BioGRID) [PMID 31527615]; EIF2A (IntAct/BioGRID) [PMID 31527615]; EIF2AK2 (IntAct/BioGRID) [PMID 31527615]; EIF2S1 (IntAct/BioGRID) [PMID 31527615]; EIF2S2 (IntAct/BioGRID) [PMID 20348541, 31527615]; EIF2S3 (IntAct/BioGRID) [PMID 31527615]; EIF3A (IntAct/BioGRID) [PMID 31527615]; EIF3B (IntAct/BioGRID) [PMID 30573685, 31527615]; EIF3C (IntAct/BioGRID) [PMID 31527615]; EIF3D (IntAct/BioGRID) [PMID 31527615]; EIF3E (IntAct/BioGRID) [PMID 31527615]; EIF3F (IntAct/BioGRID) [PMID 30573685, 31527615]; EIF3G (IntAct/BioGRID) [PMID 31527615]; EIF3H (IntAct/BioGRID) [PMID 31527615]; EIF3I (BIND/IntAct/BioGRID/HPRD) [PMID 10706629, 31527615]; EIF3J (IntAct/BioGRID) [PMID 31527615]; EIF3K (IntAct/BioGRID) [PMID 31527615]; EIF3L (IntAct/BioGRID) [PMID 31527615].
ESR1 interacts with EIF3M (IntAct/BioGRID) [PMID 31527615]; EIF4A1 (IntAct/BioGRID) [PMID 20348541, 21182205, 31527615]; EIF4A3 (BioGRID) [PMID 20348541]; EIF4B (IntAct/BioGRID) [PMID 31527615]; EIF4E (IntAct/BioGRID) [PMID 31527615]; EIF4ENIF1 (BIND/IntAct/BioGRID) [PMID 16009131, 31527615]; EIF4G1 (IntAct/BioGRID) [PMID 21182205, 31527615]; EIF4G2 (IntAct/BioGRID) [PMID 31527615]; EIF4G3 (IntAct/BioGRID) [PMID 21182205, 31527615]; EIF5 (IntAct/BioGRID) [PMID 31527615]; EIF5A (BioGRID) [PMID 20348541, 23403292]; EIF5B (IntAct/BioGRID) [PMID 31527615]; EIF6 (IntAct/BioGRID) [PMID 26487511, 31527615]; ELAPOR1 (IntAct/BioGRID) [PMID 31527615]; ELAVL1 (BioGRID) [PMID 33731348]; ELOB (IntAct/BioGRID) [PMID 31527615]; ELOC (IntAct/BioGRID) [PMID 31527615]; ELOVL1 (IntAct/BioGRID) [PMID 31527615]; EMC1 (IntAct/BioGRID) [PMID 31527615]; EMD (IntAct/BioGRID) [PMID 21182205, 33731348]; EMG1 (IntAct/BioGRID) [PMID 31527615]; EMSY (IntAct/BioGRID) [PMID 31527615]; ENPP2 (BIND) [PMID 15808510]; EP300 (BIND/IntAct/DIP/BioGRID/HPRD) [PMID 8799122, 11581164, 11782371, 11867769, 12479814, 12574227 and 16 more]; EP400 (IntAct/BioGRID) [PMID 21182205, 31527615].
ESR1 interacts with EPAS1 (BioGRID) [PMID 27323688]; EPB41 (IntAct/BioGRID) [PMID 31527615]; EPB41L1 (IntAct/BioGRID) [PMID 31527615]; EPB41L2 (IntAct/BioGRID) [PMID 31527615]; EPB41L5 (IntAct/BioGRID) [PMID 21182205, 31527615, 33731348]; EPN1 (IntAct/BioGRID) [PMID 31527615]; EPN2 (IntAct/BioGRID) [PMID 31527615]; EPPK1 (IntAct/BioGRID) [PMID 21182205]; EPRS1 (IntAct/BioGRID) [PMID 20348541, 25604459, 33731348]; EPS15 (IntAct/BioGRID) [PMID 31527615]; EPS8 (IntAct/BioGRID) [PMID 31527615]; EPSTI1 (IntAct/BioGRID) [PMID 25640309]; ERBB2 (BIND/BioGRID/HPRD) [PMID 15173068, 15304487]; ERBB4 (BioGRID) [PMID 19439407]; ERBIN (IntAct/BioGRID) [PMID 31527615]; ERCC2 (IntAct/BioGRID) [PMID 31527615]; ERCC3 (BIND/IntAct/BioGRID) [PMID 15345050, 31527615]; ERCC6 (IntAct/BioGRID) [PMID 31527615]; ERGIC1 (IntAct/BioGRID) [PMID 31527615]; ERH (BioGRID) [PMID 33731348]; ERLIN1 (IntAct/BioGRID) [PMID 31527615]; ERMP1 (IntAct/BioGRID) [PMID 31527615]; ESF1 (IntAct/BioGRID) [PMID 31527615]; ESR2 (BIND/IntAct/DIP/BioGRID/HPRD) [PMID 9473491, 10706629, 12630920, 17991765, 19022902, 19746436 and 2 more]; ESRP1 (BioGRID) [PMID 23403292].